immunodeficiency 13
Drosophila melanogaster, Alliance of Genome Resources disease annotations

A T cell deficiency characterized by decreased CD4 T-lymphocyte counts that has material basis in heterozygous mutation in the UNC119 gene on chromosome 17q11.2.

Identifier: DOID:0111987
Synonyms: IMD13
Parent terms: is a autosomal dominant disease; is a T cell deficiency
Evidence codes: IEA electronic annotation

Associated genes (1):
- unc-119 (unc-119): implicated via orthology, IEA based on UNC119 (Hsa)
